Organism: Homo sapiens
Source: ChEA3 tissue library, retina
Content: genes co-expressed with the factor in samples of this tissue

Co-expressed genes (300):
VASN, NFIX, PLXNB3, TMEM184B, GPAA1, SMPD1, FGFRL1, KLHL21, TFEB, ZDHHC1, TMEM129, ARHGAP1, ABHD4, TMEM115, SSNA1, PRDM16, NAGLU, CIC, CTSD, AP2M1, NHERF1, SLC4A2, FAM234A, SPATA20, SLC35E4,
TM9SF1, ABCD1, NLRX1, DHRS3, TSC22D4, PIK3R2, B3GALT6, BMF, SEMA3B, CHID1, PI4K2A, ANAPC2, LMF1, WBP1L, ABCA2, TMEM109, RGS14, TREX1, NUCB1, EHD3, NINJ1, MUL1, ALDH4A1, DOLK, RHOBTB2,
SHISA4, GAMT, PIP5K1C, TOM1, ISOC2, PEX11G, DGCR2, GLMP, VPS18, ATP13A1, TBC1D2B, STIM1, DEXI, GSTP1, RNH1, HIBADH, CD276, DPP7, CTDSP1, FCGRT, TMEM191A, WFS1, DIPK1A, GBA1, COMT,
LCN12, PDGFRB, PTK2B, UBXN6, CYB561D2, PFKL, SCARF2, TMEM51, GBGT1, ACOX2, ADAMTSL4, TPRN, CPZ, SLC33A2, SLC12A4, SHISA5, SCARB1, ABR, OBSL1, GLIS2, DGCR6L, DAAM2, MAN2A1, CCDC106, PODNL1,
SNX17, SLC38A10, CHADL, ALG12, TMEM214, PSKH1, PTGDS, ERF, TMEM179B, AC018755.16, RNF224, HAND2, DEAF1, ST3GAL4, RHBDD3, VGLL4, CLPTM1, ACP2, PHPT1, CD81, SPNS1, PAK4, ARAF, ENTPD8, MYRF,
GSX2, PLXNB2, HACL2, WDR24, RTKN, ULK1, EEIG1, PLCD1, BBLN, SPNS2, SCAMP2, IL17RC, WDR81, PDPN, BAIAP2, RTP4, ORAI3, PLPPR2, NPC2, NPAS1, PRMT6, TMEM205, RXRA, SCAMP4, SPNS3,
PDK2, PLTP, TXNDC11, TNFRSF14, BET1L, SCAMP3, EPHX1, SERF2, PRSS33, SLC20A2, CST3, SNTA1, ADAM15, LMAN2, TSPAN10, AGTRAP, CDH3, MAN2B1, SMIM1, FOLR1, KCNQ4, TMEM150A, TMEM151A, DMRTA1, TEX264,
LRFN3, MITF, TCTN3, EXTL3, NCOR2, TMEM141, PGAP6, LGALS3BP, TRPC4, ABCB9, SOX10, THAP7, SLC61A1, DNAJC4, ZBTB45, RFTN1, LHFPL6, DCPS, CNPY3, CTF1, NACC2, MON1A, SHB, JMJD8, CYB5R3,
CYB5D2, CA9, AKR7A2, PGLS, HDAC11, INTS5, CLDN19, MED16, SIL1, ARSA, BACE2, BABAM2, TM2D2, ANGPTL2, GPR137, TMED1, FBXW9, YIF1A, IGFALS, PIGQ, CYP27A1, INF2, G6PC3, SDF4, RDH5,
PTPA, H6PD, CCNO, LRRN2, COL9A3, SLC2A1, METRNL, YIPF2, OGDH, SDC2, ZFPL1, LARGE2, SPHK2, HEXA, SLC16A3, ATG2A, PMEL, KLK11, KLHL22, BMP7, GDF1, NECTIN2, CDHR5, PLEKHG3, TMEM139,
ZMYND15, GORASP1, DVL3, TRPV4, CASTOR1, LRRC1, NR1H2, COPZ2, B4GALT7, AC004754.3, TSPAN15, SLC4A4, EMC10, PIGT, COL8A1, SELENOM, TMEM125, BSG, AQP11, CRB3, MMP15, SLC16A8, COPE, COL8A2, PRKCSH,
MAP1S, LIPE, PLD3, NCKAP5L, ALDH9A1, DHRSX, PRAP1, FZD6, ATP6V0E1, ACY1, CYP2W1, CLIC3, ASPG, GPR78, TMEM255A, ALDH3B1, FHIP2B, CLDN3, SLC45A2, TEX2, KLHDC8B, IL17RE, CLCN2, IDUA, NOG

Transcription factor: ZBTB47 (zinc finger and BTB domain containing 47)
